GO term: peptidyl-L-cysteine S-palmitoylation
Species: Danio rerio
Database: Gene Ontology annotations
Description: The covalent attachment of a palmitoyl group to a sulfur (S) atom within a cysteine residue to form peptidyl-S-palmitoyl-L-cysteine.
Identifier: GO:0018230
Synonyms: peptidyl-cysteine S-palmitoylation; peptidyl-S-palmitoyl-L-cysteine anabolism from peptidyl-cysteine; peptidyl-S-palmitoyl-L-cysteine biosynthetic process from peptidyl-cysteine; peptidyl-S-palmitoyl-L-cysteine formation from peptidyl-cysteine; peptidyl-S-palmitoyl-L-cysteine synthesis from peptidyl-cysteine
Parent terms: is a protein palmitoylation
Aspect: biological process
Evidence codes: IDA direct assay; ISS sequence or structural similarity

Genes annotated directly (2):
- zdhhc3a (zDHHC palmitoyltransferase 3a): involved in, IDA PMID:28167757; ISS
- zdhhc7 (zDHHC palmitoyltransferase 7): involved in, IDA PMID:28167757; ISS

Genes annotated directly: involved in, ISS (7):
- zdhhc12a (zDHHC palmitoyltransferase 12a)
- zdhhc2 (zDHHC palmitoyltransferase 2)
- zdhhc21 (zDHHC palmitoyltransferase 21)
- zdhhc11 (zDHHC palmitoyltransferase 11)
- zdhhc9 (zDHHC palmitoyltransferase 9)
- zdhhc8b (zDHHC palmitoyltransferase 8b)
- zdhhc12b (zDHHC palmitoyltransferase 12b)
